GO term: thorax and anterior abdomen determination
Species: Homo sapiens
Database: Gene Ontology annotations
Description: Specification of the central (trunk) regions of the embryo by the gap genes; exemplified in insects by the actions of the Kruppel gene product.
Identifier: GO:0007356
Parent terms: is a anterior/posterior pattern specification; part of zygotic determination of anterior/posterior axis, embryo
Aspect: biological process
Evidence codes: IGI genetic interaction; ISS sequence or structural similarity

Genes annotated directly (5):
- BASP1 (brain abundant membrane attached signal protein 1): involved in, ISS
- DCANP1 (dendritic cell associated nuclear protein 1): involved in, IGI with TIFAB, NEUROG1 PMID:23419067
- NEUROG1 (neurogenin 1): involved in, IGI with TIFAB, DCANP1 PMID:23419067
- TIFAB (TIFA inhibitor): involved in, IGI with DCANP1, NEUROG1 PMID:23419067
- WT1 (WT1 transcription factor): involved in, ISS
